PMC10215985-DataSheet 1.xlsx-Sheet5-BR DOWN
Homo sapiens, Enrichr library Rummagene signatures

Study: PMC10215985
Set type: gene sets mined from supplementary tables of open-access papers
Resource: https://rummagene.com/

Labelled down (36):
ASPA, BDNF, BMP5, CAMK1G, CD44, CXCL12, DCN, FGF18, FXYD6, FXYD6P3, HOXD13, HPD, IL10, ITGA5, ITGA6, ITGB3, KRT23, LDB3, MAP1B, MASP1, MET, MMP1, NCAM1, NLRP1, NRP2,
PDE1C, PENK, PLG, RBP1, RBP4, S100A4, SBSPON, SERPINA5, SPON1, TPM2, VCL
